NANOGNB (NANOG neighbor homeobox)
Homo sapiens, ChEA3, ARCHS4 co-expression library

Content: the 300 genes whose expression follows the factor's most closely across public RNA-seq samples

Co-expressed genes (300):
PRAMEF18, PRAMEF19, KHDC1L, FOXR1, DPRX, ZIM3, DUXA, BECN2, PRAMEF6, TPRX2, TPRX1, PRAMEF22, KHDC1P1, PRAMEF17, ZSCAN5B, PDCL3, PRAMEF4, KLF17, BRDT, PRAMEF15, ARGFX, C1DP2, PRAMEF5, TRIM60, ZNF735,
PRAMEF20, DNAJC15, ZNF723, ZSCAN4, DUXB, PRAMEF27, PRAMEF26, PRAMEF25, FAM151A, DPPA3, TCF23, DPPA3P2, ZNF280A, HNRNPCL3, ZNF716, NPFFR1, PRAMEF11, TRIM73, TRIM75, HCAR1, TSLIG3C, FOXL2NB, MORN3, TMEM266, IZUMO2,
TRIM61, CA5A, FAM221A, ZNF556, ZNF713, NMNAT1, KIR3DX1, UBTFL3, PKD1L2, TMEM105, ADGRD2, ZBTB8B, ZNF679, PRAMEF9, ZNF793, ATP1A4, MCF2L2, PPP5D1P, OR7D2, TLCD2, METTL21A, GINS3, C1DP4, CFAP92, RSPH10B,
PSPN, AP4S1, ALPG, STMND1, SOX15, ZNF99, LEUTX, ZNF674, MOGAT3, ATXN7L3, ZNF785, UBTFL5, MRPS17P1, SLC52A1, ZNF506, ZBTB8A, OLA1P3, U2AF2, BNIP3P28, CABP4, PLEKHD1, TMPRSS11BNL, PRR19, MBD3L2, LRRC36,
DNMT3L, ZNF774, PTGES3L, FAM227A, PDE11A, SLC25A16, TMEM213, GEMIN6, F2RL3, ZNF665, ZNF843, ZNF70, ZNF891, ZNF850, GTF2IRD2, CCNB3P1, PDE4C, BNIP3P37, ORC6, OLA1P2, SPIRE2, RHBG, GANAB, RBM22P2, PRR23B,
CATSPERG, KCTD19, C5AR2, NOP9, BLTP2, PABIR3, DAND5, PCDHGA6, RPS6KA5, LRRC57, MTND4P30, ACBD7, CCDC122, ISY1-RAB43, HERC2P8, HERC2P5, USHBP1, PCDHGA8, PCDHB1, ACTG1P9, NUGGC, KHDC1, APH1A, BCL2L14, RNFT2,
RIPPLY3, SPATA6L, RAD23B, RDH13, PCDHA9, MRLN, BCL2L15, IDO2, CATIP, ZNF554, FAM153CP, ZNF383, RPS6P20, MPV17L, ZNF321P, ASB18, PRRC2A, PGBD4, SH2D3A, UQCRHL, TPH2, PLA2G4C, KRTAP9-6, SLC14A2, P2RX5-TAX1BP3,
PDZD7, PRPF19, KDM5C, NFE2L1, CYP27C1, HDGF, NMTRS-TGA3-1, IGHD1-1, IGHD1-14, IGHD1-20, IGHD1-26, IGHD1-7, IGHD1OR15-1A, IGHD1OR15-1B, IGHD2-21, IGHD4-11, IGHD4-17, IGHD4-23, IGHD4-4, IGHD4OR15-4A, IGHD4OR15-4B, IGHD5-12, IGHD5-18, IGHD5-24, IGHD5-5,
IGHD5OR15-5A, IGHD5OR15-5B, IGHD6-13, IGHD6-19, IGHD6-25, IGHD6-6, IGHD7-27, IGHVIII-22-2, TRBD1, TRDD1, TRDD2, TRDD3, CNR2, TRIM60P10Y, CLN3, TSPAN10, ABHD1, ELOCP4, TMC7, KIF6, FAAP24, IGHD3OR15-3A, IGHD3OR15-3B, SLC36A2, LINC02210,
USP5, OTUD6A, BAG6, TSPY21P, SMG5, ELOCP13, ZDHHC24, CHAF1B, KRTAP5-14P, MOGS, SLC26A8, CEACAM22P, YWHAEP2, ARL4D, C2CD3, PCBD2, MTND3P3, NCMAP, ZNF157, PRSS40A, RSPH10B2, TFAP4, TSPY16P, ACOT11, SWSAP1,
AMD1P4, DMC1, PBX2, IGHD2OR15-2A, IGHD2OR15-2B, HNRNPUL1, SLC9A4, EFCAB12, CCDC200, ELOCP9, SSX4, SSX4B, INPPL1, MINK1, ZNF726, SLC35E3, ZBTB3, RNF222, TMEM78, EIF4G1, RILPL1, TRAF7, TERB1, EEF2, NACC1,
MYH9, HSCB, TAOK2, GPR82, FAM120A, ACOXL, CMTR1, ZNF835, PPP1R9B, KCNG4, ZNF728, WNT9B, POLN, CDY8P, ZNF490, ATP6V0D2, MAGEA10, LRRC74B, OR13I1P, TRIM72, ZNF486, MLEC, PXMP4, FUT2, FBXW12
